GO term: 5(S)-hydroxyeicosatetraenoic acid dehydrogenase activity
Species: Homo sapiens
Database: Gene Ontology annotations
Description: Catalysis of the reaction: 5-hydroxy-(6E,8Z,11Z,14Z)-eicosatetraenoate (5-HETE) + reduced [NADPH-hemoprotein reductase] + O2 = 5,20-dihydroxy-(6E,8Z,11Z,14Z)-eicosatetraenoate (5-oxo-ETE) + oxidized [NADPH-hemoprotein reductase] + H2O + H+.
Identifier: GO:0097265
Synonyms: 5(S)-HETE dehydrogenase activity; 5-HETE dehydrogenase activity; 5-hydroxy-eicosatetraenoic acid dehydrogenase activity
Parent terms: is a oxidoreductase activity, acting on the CH-OH group of donors, NAD or NADP as acceptor
Aspect: molecular function
Evidence codes: IEA electronic annotation

Genes annotated directly (1):
- CYP4F3 (cytochrome P450 family 4 subfamily F member 3): enables, IEA
